Organism: Schizosaccharomyces pombe
Source: PomBase single-locus phenotype annotations

Genes whose perturbation gives this phenotype (2):
- SPOM_SPNCRNA.650 (ncRNA): SPNCRNA.650+ (wild_type, Overexpression, cell growth assay) PMID:34984977
- SPOM_SPNCRNA.781 (ncRNA): SPNCRNA.781+ (wild_type, Overexpression, cell growth assay) PMID:34984977

Phenotype: increased cell population growth on isoleucine nitrogen source
A vegetative cell population phenotype in which cell growth is increased relative to normal in a medium containing isoleucine as the nitrogen source.
Identifier: FYPO:0009025
Synonyms: increased vegetative cell growth on isoleucine nitrogen source
Parent terms: is a increased vegetative cell population growth
